Relations of Homo sapiens RNF141 in MSigDB transcription factor motif sets, through Pathway Commons

RNF141 has its expression controlled by E4F1; RFX1.